GO term: positive regulation of macromolecule biosynthetic process
Species: Rattus norvegicus
Database: Gene Ontology annotations
Description: Any process that increases the rate, frequency or extent of the chemical reactions and pathways resulting in the formation of a macromolecule, any molecule of high relative molecular mass, the structure of which essentially comprises the multiple repetition of units derived, actually or conceptually, from molecules of low relative molecular mass.
Identifier: GO:0010557
Parent terms: is a positive regulation of biosynthetic process; is a regulation of macromolecule biosynthetic process; is a positive regulation of macromolecule metabolic process
Regulates: positively regulates macromolecule biosynthetic process
Child terms with annotated genes: positive regulation of glycoprotein biosynthetic process (19); positive regulation of gene expression (1377); positive regulation of MHC class I biosynthetic process (5); positive regulation of MHC class II biosynthetic process (12); positive regulation of glycogen biosynthetic process (22); positive regulation of integrin biosynthetic process (3); positive regulation of hemoglobin biosynthetic process (6); positive regulation of hyaluronan biosynthetic process (5); positive regulation of RNA biosynthetic process (1694); positive regulation of DNA biosynthetic process (51)
Aspect: biological process
Further genes annotated only to more specific terms: 2705
Evidence codes: IDA direct assay

Genes annotated directly (1):
- Mtpn (myotrophin): involved in, IDA PMID:18693253
